Organism: Macaca mulatta
Source: Gene Ontology annotations
Aspect: biological process
Evidence codes: IBA biological aspect of ancestor; IEA electronic annotation

Genes annotated directly (1):
- A0A5F8AAQ7: involved in, IBA

Genes annotated directly: involved in, IEA (4):
- IL19 (interleukin 19)
- LDLR (low density lipoprotein receptor)
- MYLIP (myosin regulatory light chain interacting protein)
- PCSK9 (proprotein convertase subtilisin/kexin type 9)

GO term: negative regulation of low-density lipoprotein particle clearance
Any process that decreases the rate, frequency or extent of low-density lipoprotein particle clearance. Low-density lipoprotein particle clearance is the process in which a low-density lipoprotein particle is removed from the blood via receptor-mediated endocytosis and its constituent parts degraded.
Identifier: GO:0010989
Parent terms: is a negative regulation of lipoprotein particle clearance; is a regulation of low-density lipoprotein particle clearance
Regulates: negatively regulates low-density lipoprotein particle clearance
